Set: endosome lumen
Species: Homo sapiens
Database: Harmonizome dataset COMPARTMENTS Curated Protein Localization Evidence Scores
Description: The volume enclosed by the membrane of an endosome. (Gene Ontology, GO_0031904)
Set type: cellular component
Association: protein-cellular component associations by integrating evidence from manual literature curation
Measurement: association by literature curation

Genes (11):
- PRF1 (perforin 1)
- LNPEP (leucyl and cystinyl aminopeptidase)
- PRLR (prolactin receptor)
- APOB (apolipoprotein B)
- B2M (beta-2-microglobulin)
- JAK2 (Janus kinase 2)
- CTSS (cathepsin S)
- CTSB (cathepsin B)
- CTSL (cathepsin L)
- CTSK (cathepsin K)
- INS (insulin)
